trans-Golgi network
Homo sapiens, Gene Ontology annotations

The network of interconnected tubular and cisternal structures located within the Golgi apparatus on the side distal to the endoplasmic reticulum, from which secretory vesicles emerge. The trans-Golgi network is important in the later stages of protein secretion where it is thought to play a key role in the sorting and targeting of secreted proteins to the correct destination.

Identifier: GO:0005802
Synonyms: TGN; trans Golgi network
Parent terms: is a Golgi apparatus subcompartment
Child terms with annotated genes: trans-Golgi network membrane (122)
Aspect: cellular component
Evidence codes: IBA biological aspect of ancestor; IDA direct assay; IEA electronic annotation; IMP mutant phenotype; ISS sequence or structural similarity; NAS non-traceable author statement; TAS traceable author statement

Genes annotated directly (132):
- FAM91A1 (family with sequence similarity 91 member A1): is active in, IBA | located in, IDA PMID:29084197; IDA PMID:29426865
- SNX32 (sorting nexin 32): located in, IDA PMID:37158588
- OSBP (oxysterol binding protein): located in, IDA PMID:29514919
- CLASP2 (cytoplasmic linker associated protein 2): located in, IDA PMID:17543864
- CA4 (carbonic anhydrase 4): located in, IDA PMID:17409381
- SLC2A4 (solute carrier family 2 member 4): located in, IDA (part of muscle organ) PMID:12467732
- GGA2 (golgi associated, gamma adaptin ear containing, ARF binding protein 2): is active in, IBA | located in, IDA PMID:10749927; IEA
- WIPI1 (WD repeat domain, phosphoinositide interacting 1): located in, IDA PMID:15020712
- DNAAF6 (dynein axonemal assembly factor 6): located in, IDA PMID:28176794
- AZIN2 (antizyme inhibitor 2): located in, IDA PMID:20188728
- PHETA1 (PH domain containing endocytic trafficking adaptor 1): is active in, IBA | located in, IDA PMID:21233288
- AP4B1 (adaptor related protein complex 4 subunit beta 1): is active in, IBA | located in, IDA PMID:10066790; NAS PMID:10436028; IEA
- GOLPH3 (golgi phosphoprotein 3): is active in, IBA | located in, IDA PMID:16263763; IDA PMID:19553991; IDA PMID:19837035; IDA PMID:23027862 | part of, IDA PMID:19837035
- AP4S1 (adaptor related protein complex 4 subunit sigma 1): located in, NAS PMID:10436028
- RGS20 (regulator of G protein signaling 20): part of, IMP PMID:10791963
- GPR108 (G protein-coupled receptor 108): located in, IDA PMID:31784416
- CHST2 (carbohydrate sulfotransferase 2): is active in, IBA | located in, IDA PMID:12855678
- RAB30 (RAB30, member RAS oncogene family): is active in, IBA | located in, IDA PMID:22188167
- ATP7A (ATPase copper transporting alpha): is active in, IBA | located in, IDA PMID:12812980; IDA PMID:8943055; IEA
- PHETA2 (PH domain containing endocytic trafficking adaptor 2): is active in, IBA | located in, IDA PMID:21233288
- DPY30 (dpy-30 histone methyltransferase complex regulatory subunit): located in, IDA PMID:19651892
- EIPR1 (EARP complex and GARP complex interacting protein 1): located in, IDA PMID:27440922
- FER1L6 (fer-1 like family member 6): located in, IDA PMID:26707827; IEA
- GOLGA1 (golgin A1): located in, IEA | part of, IDA PMID:17488291
- TPST2 (tyrosylprotein sulfotransferase 2): is active in, IEA
- YIPF6 (Yip1 domain family member 6): is active in, IBA | located in, IDA PMID:28286305; IEA
- TAS2R16 (taste 2 receptor member 16): located in, IDA PMID:16720576
- PREPL (prolyl endopeptidase like): colocalizes with, ISS
- SLC24A5 (solute carrier family 24 member 5): is active in, IBA | located in, IDA PMID:18166528
- RAB21 (RAB21, member RAS oncogene family): located in, IDA PMID:19745841
- RAB6A (RAB6A, member RAS oncogene family): located in, IDA PMID:12447383
- CLVS1 (clavesin 1): is active in, IBA | located in, ISS; IEA
- SCAMP1 (secretory carrier membrane protein 1): located in, IDA PMID:15840657
- DENND5A (DENN domain containing 5A): is active in, IBA | located in, IDA PMID:19619496
- TBC1D23 (TBC1 domain family member 23): is active in, IBA | located in, IDA PMID:28823706; IDA PMID:29084197; IDA PMID:29426865
- YIPF1 (Yip1 domain family member 1): located in, IDA PMID:28286305
- GPER1 (G protein-coupled estrogen receptor 1): located in, IDA PMID:21540189
- TGOLN2 (trans-golgi network protein 2): is active in, IBA | located in, IDA PMID:18166528; IDA PMID:22456507; IDA PMID:23386608; TAS PMID:9422759
- SLC9A7 (solute carrier family 9 member A7): located in, IDA PMID:11279194; IDA PMID:20364249; IDA PMID:30335141
- WDR11 (WD repeat domain 11): located in, IDA PMID:29426865
- AP4M1 (adaptor related protein complex 4 subunit mu 1): is active in, IBA | located in, NAS PMID:10436028; IDA PMID:20230749; IDA PMID:32073997 | part of, IDA PMID:29180427
- TGFBI (transforming growth factor beta induced): located in, IDA PMID:19478074; IEA
- SMPD4 (sphingomyelin phosphodiesterase 4): located in, IDA PMID:16517606
- ATG9B (autophagy related 9B): part of, ISS
- STX6 (syntaxin 6): located in, IDA PMID:16154903; IEA
- GCC2 (GRIP and coiled-coil domain containing 2): is active in, IBA | located in, IDA PMID:16885419; IDA PMID:17488291
- PIK3C2A (phosphatidylinositol-4-phosphate 3-kinase catalytic subunit type 2 alpha): located in, IDA PMID:10766823; IDA PMID:11239472
- MS4A7 (membrane spanning 4-domains A7): is active in, IBA | located in, IDA PMID:23874341
- GSAP (gamma-secretase activating protein): is active in, IBA | located in, IDA PMID:20811458
- OSBPL9 (oxysterol binding protein like 9): located in, IDA PMID:36071159; IDA PMID:36853333; IEA
- CLVS2 (clavesin 2): is active in, IBA | located in, ISS
- CHID1 (chitinase domain containing 1): located in, IDA PMID:16357325
- ARFRP1 (ARF related protein 1): located in, IDA PMID:16129887
- MARCHF4 (membrane associated ring-CH-type finger 4): is active in, IBA | located in, IDA PMID:14722266; IEA
- ARFGEF1 (ARF guanine nucleotide exchange factor 1): is active in, IBA | located in, ISS; IEA
- CLN3 (CLN3 lysosomal/endosomal transmembrane protein, battenin): located in, IDA PMID:10332042; IDA PMID:15240864; IEA
- CCDC91 (coiled-coil domain containing 91): is active in, IBA | located in, IDA PMID:17596511
- CORO7 (coronin 7): located in, IDA PMID:24768539
- OCRL (OCRL inositol polyphosphate-5-phosphatase): located in, IDA PMID:12915445
- FUT4 (fucosyltransferase 4): located in, IDA PMID:23192350
- ATP9B (ATPase phospholipid transporting 9B): is active in, IBA | located in, IDA PMID:21914794
- MS4A6A (membrane spanning 4-domains A6A): is active in, IBA | located in, IDA PMID:23874341
- ATG9A (autophagy related 9A): located in, IDA PMID:22456507; IDA PMID:23093945; IDA PMID:32073997 | part of, IDA PMID:29180427
- GOLT1A (golgi transport 1A): located in, IDA PMID:10406798
- RELCH (RAB11 binding and LisH domain, coiled-coil and HEAT repeat containing): is active in, IBA | located in, IDA PMID:29514919; IEA
- GORAB (golgin, RAB6 interacting): located in, IDA PMID:26000619; IDA PMID:30631079
- INPP5K (inositol polyphosphate-5-phosphatase K): located in, IDA PMID:12556481
- SLC35B2 (solute carrier family 35 member B2): is active in, IEA
- OSBPL10 (oxysterol binding protein like 10): located in, IDA PMID:36853333; IEA
- STX16 (syntaxin 16): located in, IDA PMID:16154903
- MARCHF9 (membrane associated ring-CH-type finger 9): is active in, IBA | located in, IDA PMID:14722266; IEA
- AP4E1 (adaptor related protein complex 4 subunit epsilon 1): located in, NAS PMID:10436028; IEA
- C17orf75 (chromosome 17 open reading frame 75): is active in, IBA | located in, IDA PMID:29426865; IEA
- RBFOX1 (RNA binding fox-1 homolog 1): located in, IDA (part of Purkinje cell) PMID:10814712
- FUT9 (fucosyltransferase 9): is active in, IDA PMID:18395013 | located in, IDA PMID:23192350
- LAMP2 (lysosome associated membrane protein 2): located in, IMP PMID:26203154
- MME (membrane metalloendopeptidase): located in, IDA (part of neuron) PMID:15100223
- PLPP3 (phospholipid phosphatase 3): located in, IDA PMID:23591818
- CHST4 (carbohydrate sulfotransferase 4): is active in, IBA | located in, IDA PMID:12855678
- GBF1 (golgi brefeldin A resistant guanine nucleotide exchange factor 1): located in, IDA PMID:23386609
- STX8 (syntaxin 8): located in, IDA PMID:10564279
- NBEA (neurobeachin): located in, ISS
- BICD1 (BICD cargo adaptor 1): located in, IDA PMID:12447383; IDA PMID:20089649
- ATXN2 (ataxin 2): located in, IDA (part of Purkinje cell) PMID:10814712
- FURIN (furin, paired basic amino acid cleaving enzyme): is active in, IBA; IEA | located in, IDA PMID:14744861
- VAMP2 (vesicle associated membrane protein 2): located in, ISS
- PRKD1 (protein kinase D1): located in, IDA PMID:19211839; IEA
- BACE1 (beta-secretase 1): is active in, IBA | located in, IDA PMID:11466313; IDA PMID:15886016; IDA PMID:23109336; IEA
- RAB11A (RAB11A, member RAS oncogene family): located in, IDA PMID:15229288
- RAB10 (RAB10, member RAS oncogene family): located in, ISS
- MLANA (melan-A): is active in, IBA | located in, IDA PMID:12191019
- IGF2R (insulin like growth factor 2 receptor): is active in, IBA | located in, IMP PMID:17959629; IEA
- YIPF2 (Yip1 domain family member 2): located in, IDA PMID:28286305
- ARL1 (ARF like GTPase 1): located in, ISS | part of, IDA PMID:17488291
- HOOK2 (hook microtubule tethering protein 2): located in, IDA PMID:32073997
- POSTN (periostin): located in, IDA PMID:19478074; IEA
- CNST (consortin, connexin sorting protein): is active in, IBA | located in, IDA PMID:19864490; IEA
- RAB13 (RAB13, member RAS oncogene family): located in, IDA PMID:18779367
- CLTCL1 (clathrin heavy chain like 1): located in, IDA PMID:19509056; IEA
- GOLGA4 (golgin A4): located in, TAS PMID:1400343
- SNX9 (sorting nexin 9): located in, IDA PMID:15703209
- VAMP7 (vesicle associated membrane protein 7): located in, IDA PMID:19745841
- BIRC6 (baculoviral IAP repeat containing 6): is active in, IBA | located in, IDA PMID:18329369
- ELAPOR1 (endosome-lysosome associated apoptosis and autophagy regulator 1): colocalizes with, IDA PMID:21072319; IBA
- SORL1 (sortilin related receptor 1): located in, IDA PMID:24001769
- TMEM230 (transmembrane protein 230): located in, IDA PMID:27270108
- KLHL20 (kelch like family member 20): is active in, IBA | located in, IDA PMID:24768539
- MYO18A (myosin XVIIIA): located in, IDA PMID:19837035
- WLS (Wnt ligand secretion mediator): located in, IDA PMID:18160348
- STX10 (syntaxin 10): located in, IDA PMID:16154903; IDA (part of hepatocyte) PMID:9446797; IEA
- B4GALT5 (beta-1,4-galactosyltransferase 5): located in, IDA PMID:23913272
- ATP9A (ATPase phospholipid transporting 9A): is active in, IBA | located in, IDA PMID:21914794
- VPS54 (VPS54 subunit of GARP complex): located in, IMP PMID:25795912; IDA PMID:25799061
- SLC11A2 (solute carrier family 11 member 2): located in, IDA PMID:18776082
- OTOF (otoferlin): located in, IDA PMID:26707827; IEA
- PARP12 (poly(ADP-ribose) polymerase family member 12): is active in, IDA PMID:29070863
- PLEKHA8 (pleckstrin homology domain containing A8): is active in, IEA | located in, IDA PMID:15107860; IEA
- RAB29 (RAB29, member RAS oncogene family): is active in, IBA | located in, IDA (part of cerebral cortex neuron) PMID:24510904; IDA PMID:24788816; IDA (part of T cell) PMID:26021297; IEA
- CBY1 (chibby 1, beta catenin antagonist): located in, IDA PMID:15194699
- RAB7B (RAB7B, member RAS oncogene family): located in, IDA PMID:20375062
- ATP7B (ATPase copper transporting beta): colocalizes with, IDA PMID:15269005; IDA PMID:16472602 | located in, IEA
- OPTN (optineurin): located in, IDA PMID:20174559
- GCNT1 (glucosaminyl (N-acetyl) transferase 1): located in, IDA PMID:23027862
- CDH1 (cadherin 1): located in, IMP PMID:17620337
- RAC1 (Rac family small GTPase 1): located in, IDA PMID:12915445
- ARFGEF2 (ARF guanine nucleotide exchange factor 2): is active in, IBA | located in, ISS; IEA
- ATP2C1 (ATPase secretory pathway Ca2+ transporting 1): located in, IDA PMID:14632183
- SLC39A9 (solute carrier family 39 member 9): located in, IDA PMID:19420709
- FUT7 (fucosyltransferase 7): located in, IDA PMID:23192350
- GGA3 (golgi associated, gamma adaptin ear containing, ARF binding protein 3): is active in, IBA | located in, IDA PMID:10749927; IEA
- SCOC (short coiled-coil protein): colocalizes with, IDA PMID:22354037; IBA
- OSBPL11 (oxysterol binding protein like 11): located in, IDA PMID:36071159; IEA

Genes annotated directly: is active in, IBA (38):
AP1B1, AP1M1, AP1M2, AP2B1, AP3B1, AP3B2, AP3M1, AP3M2, ARL5A, ARL5B, ARL5C, ATP8A1, ATP8A2, ATP8B1, ATP8B2, ATP8B3, ATP8B4, BACE2, CCDC186, CHST5, CHST6, DOP1A, GOLPH3L, M6PR, MS4A6E,
PCSK4, PCSK5, PCSK7, PHAF1, PI4K2A, PI4K2B, SYS1, TRAPPC6A, TRAPPC6B, TRAPPC9, YIPF4, YIPF5, YIPF7

Genes annotated directly: located in, IEA (16):
- AP1G1 (adaptor related protein complex 1 subunit gamma 1)
- BECN1 (beclin 1)
- CLTB (clathrin light chain B)
- CLTC (clathrin heavy chain)
- KIAA0319L (KIAA0319 like)
- LAP3 (leucine aminopeptidase 3)
- LRRK2 (leucine rich repeat kinase 2)
- NMNAT2 (nicotinamide nucleotide adenylyltransferase 2)
- PCSK1N (proprotein convertase subtilisin/kexin type 1 inhibitor)
- PLOD3 (procollagen-lysine,2-oxoglutarate 5-dioxygenase 3)
- RAB14 (RAB14, member RAS oncogene family)
- RAB31 (RAB31, member RAS oncogene family)
- SNAP25 (synaptosome associated protein 25)
- STX4 (syntaxin 4)
- VAMP5 (vesicle associated membrane protein 5)
- VPS51 (VPS51 subunit of GARP complex)

Genes annotated directly: is active in, IBA | located in, IEA (6):
- ARAP1 (ArfGAP with RhoGAP domain, ankyrin repeat and PH domain 1)
- VAMP4 (vesicle associated membrane protein 4)
- RAB38 (RAB38, member RAS oncogene family)
- RAB32 (RAB32, member RAS oncogene family)
- TJAP1 (tight junction associated protein 1)
- GGA1 (golgi associated, gamma adaptin ear containing, ARF binding protein 1)

Genes annotated directly: located in, ISS; IEA (7):
CHAC1 CIMAP3 CLIP3 GBA1 GRN SYT11 TMEM45B

Shown not to apply (2):
- ECPAS (Ecm29 proteasome adaptor and scaffold): located in, IDA PMID:15496406
- MICALL1 (MICAL like 1): located in, IDA PMID:21795389

Complexes and other annotated entities (2):
- AP-4 Adaptor complex: located in, NAS PMID:10436028
- OSBPL9 (oxysterol binding protein like 9): located in, IDA PMID:36071159; IDA PMID:36853333; IEA

Further genes annotated to more specific terms (88):
AFTPH AP1S1 AP1S2 AP1S3 APP ARF1 ARFIP1 ARFIP2 ASAP1 ATP2C2 BAIAP3 BOK BPNT2 CABP7 CALN1 CD2AP CD74 CERK CLBA1 CLTA COG1 COG2 COG3 COG4 COG5
COG6 COG7 COG8 CPTP CRACR2A FCMR GNAS HID1 HLA-DPA1 HLA-DPB1 HLA-DQA1 HLA-DQA2 HLA-DQB1 HLA-DQB2 HLA-DRA HLA-DRB1 HLA-DRB3 HLA-DRB4 HLA-DRB5 HTR7 KIF13A LGR5 LGR6 LLGL1 MARCHF1
MMP24 MYO1B NDST1 NLRP3 NSG1 NSG2 PI4KB PICK1 PLD4 RAB11FIP3 RAB43 RAB8A RAB9A RABEPK RGP1 RHOBTB3 RIC1 SCAMP2 SCAMP3 SCAMP4 SCAMP5 SLC30A5 SLC30A6 SLC66A2 SLC9A8
ST3GAL1 STING1 STX11 TEPSIN TMEM165 TMEM79 TTPAL USP6NL VAMP3 VPS13B VPS52 VPS53 VTI1A
